Gene set: erg
Species: Homo sapiens
Database: Harmonizome dataset GeneRIF Biological Term Annotations
Description: v-ets avian erythroblastosis virus E26 oncogene homolog. This gene encodes a member of the erythroblast transformation-specific (ETS) family of transcriptions factors. All members of this family are key regulators of embryonic development, cell proliferation, differentiation, angiogenesis, inflammation, and apoptosis. The protein encoded by this gene is mainly expressed in the nucleus. It contains an ETS DNA-binding domain and a PNT (pointed) domain which is implicated in the self-association of chimeric oncoproteins. This protein is required for platelet adhesion to the subendothelium, inducing vascular cell remodeling. It also regulates hematopoesis, and the differentiation and maturation of megakaryocytic cells. This gene is involved in chromosomal translocations, resulting in different fusion gene products, such as TMPSSR2-ERG and NDRG1-ERG in prostate cancer, EWS-ERG in Ewing's sarcoma and FUS-ERG in acute myeloid leukemia. More than two dozens of transcript variants generated from combinatorial usage of three alternative promoters and multiple alternative splicing events have been reported, but the full-length nature of many of these variants has not been determined. [provided by RefSeq, Apr 2014] (NCBI Entrez Gene Database, 2078)
Set type: biological term
Association: gene-biological term associations from literature-supported statements describing functions of genes
Measurement: association by literature curation

Genes (75):
- ABCA4 (ATP binding cassette subfamily A member 4)
- AMACR (alpha-methylacyl-CoA racemase)
- APLNR (apelin receptor)
- AR (androgen receptor)
- AURKA (aurora kinase A)
- BAALC (BAALC binder of MAP3K1 and KLF4)
- CD34 (CD34 molecule)
- CDH5 (cadherin 5)
- CLDN5 (claudin 5)
- COL11A2 (collagen type XI alpha 2 chain)
- CRB1 (crumbs cell polarity complex component 1)
- CRYBG1 (crystallin beta-gamma domain containing 1)
- CSK (C-terminal Src kinase)
- CTAG1B (cancer/testis antigen 1B)
- CXCL8 (C-X-C motif chemokine ligand 8)
- CXCR4 (C-X-C motif chemokine receptor 4)
- EGF (epidermal growth factor)
- EGFR (epidermal growth factor receptor)
- EGR1 (early growth response 1)
- ELF4 (E74 like ETS transcription factor 4)
- ERBB2 (erb-b2 receptor tyrosine kinase 2)
- ERG (ETS transcription factor ERG)
- ERGIC1 (endoplasmic reticulum-golgi intermediate compartment 1)
- ETS1 (ETS proto-oncogene 1, transcription factor)
- ETS2 (ETS proto-oncogene 2, transcription factor)
- ETV1 (ETS variant transcription factor 1)
- ETV4 (ETS variant transcription factor 4)
- ETV6 (ETS variant transcription factor 6)
- EZH2 (enhancer of zeste 2 polycomb repressive complex 2 subunit)
- FBXW7 (F-box and WD repeat domain containing 7)
- FGFR4 (fibroblast growth factor receptor 4)
- FLI1 (Fli-1 proto-oncogene, ETS transcription factor)
- FOXP2 (forkhead box P2)
- FZD4 (frizzled class receptor 4)
- GUCA1A (guanylate cyclase activator 1A)
- HTR2B (5-hydroxytryptamine receptor 2B)
- JUN (Jun proto-oncogene, AP-1 transcription factor subunit)
- KCNH1 (potassium voltage-gated channel subfamily H member 1)
- KCNH2 (potassium voltage-gated channel subfamily H member 2)
- KCNJ2 (potassium inwardly rectifying channel subfamily J member 2)
- KLK3 (kallikrein related peptidase 3)
- MIR145 (microRNA 145)
- MIR196B (microRNA 196b)
- MKI67 (marker of proliferation Ki-67)
- MMP9 (matrix metallopeptidase 9)
- MYCN (MYCN proto-oncogene, bHLH transcription factor)
- NEWENTRY
- NKX3-1 (NK3 homeobox 1)
- NOTCH1 (notch receptor 1)
- NPM1 (nucleophosmin 1)
- NPY (neuropeptide Y)
- NYX (nyctalopin)
- PECAM1 (platelet and endothelial cell adhesion molecule 1)
- PIM1 (Pim-1 proto-oncogene, serine/threonine kinase)
- PTEN (phosphatase and tensin homolog)
- RELA (RELA proto-oncogene, NF-kB subunit)
- RP2 (RP2 activator of ARL3 GTPase)
- RPGR (retinitis pigmentosa GTPase regulator)
- RS1 (retinoschisin 1)
- RUNX1 (RUNX family transcription factor 1)
- SALL4 (spalt like transcription factor 4)
- SMARCB1 (SWI/SNF related BAF chromatin remodeling complex subunit B1)
- SOX4 (SRY-box transcription factor 4)
- SOX9 (SRY-box transcription factor 9)
- SPINK1 (serine peptidase inhibitor Kazal type 1)
- SPP1 (secreted phosphoprotein 1)
- TBX1 (T-box transcription factor 1)
- TDRD1 (tudor domain containing 1)
- TFF3 (trefoil factor 3)
- TMED3 (transmembrane p24 trafficking protein 3)
- TMPRSS2 (transmembrane serine protease 2)
- TOP2A (DNA topoisomerase II alpha)
- TP63 (tumor protein p63)
- TPX2 (TPX2 microtubule nucleation factor)
- WNT11 (Wnt family member 11)
